Endothelial Cell of Lymphatic Vessel, lymph node
Homo sapiens, Human Reference Atlas ASCT+B tables

Located in: Lymphatic Vessels
Organ: lymph node
References: Xiang M, Grosso RA, Takeda A, Pan J, Bekkhus T, Brulois K, Dermadi D, Nordling S, Vanlandewijck M, Jalkanen S, Ulvmar MH, Butcher EC. A Single-Cell Transcriptional Roadmap of the Mouse and Human Lymph Node Lymphatic Vasculature. Front Cardiovasc Med. 2020 Apr 30;7:52. https://doi.org/10.3389/fcvm.2020.00052. PMID: 32426372; PMCID: PMC7204639.; https://doi.org/10.3389/fcvm.2020.00052; Takeda A, Hollm√©n M, Dermadi D, Pan J, Brulois KF, Kaukonen R, L√∂nnberg T, Bostr√∂m P, Koskivuo I, Irjala H, Miyasaka M, Salmi M, Butcher EC, Jalkanen S. Single-Cell Survey of Human Lymphatics Unveils Marked Endothelial Cell Heterogeneity and Mechanisms of Homing for Neutrophils. Immunity. 2019 Sep 17;513:561-572.e5. https://doi.org/10.1016/j.immuni.2019.06.027. Epub 2019 Aug 8. PMID: 31402260.; https://doi.org/10.1016/j.immuni.2019.06.027

Gene markers (4):
- ACKR4 (atypical chemokine receptor 4)
- CAV1 (caveolin 1)
- NT5E (5'-nucleotidase ecto)
- NUDT4 (nudix hydrolase 4)

Protein markers (12):
- CD45-
- Lyve1-
- ACKR4+
- CD73+
- TNFRSF9-
- CD31+
- CAV1+
- MARCO-
- Prox-1+
- Claudin11-
- Podoplanin+
- MFAP4+
